# calcium-induced calcium release activity

Organism: Mus musculus
Source: Gene Ontology annotations
Aspect: molecular function
Evidence codes: IEA electronic annotation; ISO sequence orthology

Enables transmembrane transfer of calcium ions from an intracellular store to the cytosol on induction by increased calcium concentration.

Genes annotated directly (4):
- Bnip1 (BCL2/adenovirus E1B interacting protein 1): enables, IEA; ISO
- Ryr2 (ryanodine receptor 2, cardiac): enables, ISO; IEA
- Pkd2 (polycystin 2, transient receptor potential cation channel): enables, IEA; ISO
- Ryr1 (ryanodine receptor 1, skeletal muscle): enables, IEA; ISO

Further genes annotated to more specific terms (1):
- Ryr3 (ryanodine receptor 3)

Identifier: GO:0048763
Parent terms: is a intracellularly gated calcium channel activity
Child terms with annotated genes: ryanodine-sensitive calcium-release channel activity (3)
